Gene set: GOBP_NATURAL_KILLER_CELL_PROLIFERATION
Species: Mus musculus
Database: MSigDB 2026.2.Mm, GO biological process
Description: natural killer cell proliferation
Exact source: GO:0001787

Members (18):
- Cd244a (CD244 molecule A)
- Elf4 (E74 like ETS transcription factor 4)
- Emp2 (epithelial membrane protein 2)
- Il12a (interleukin 12a)
- Il12b (interleukin 12b)
- Il12rb1 (interleukin 12 receptor, beta 1)
- Il12rb2 (interleukin 12 receptor, beta 2)
- Il15 (interleukin 15)
- Il18 (interleukin 18)
- Il23a (interleukin 23, alpha subunit p19)
- Jak2 (Janus kinase 2)
- Kctd9 (potassium channel tetramerisation domain containing 9)
- Lep (leptin)
- Ptpn22 (protein tyrosine phosphatase, non-receptor type 22 (lymphoid))
- Slamf1 (signaling lymphocytic activation molecule family member 1)
- Slamf6 (SLAM family member 6)
- Stat5b (signal transducer and activator of transcription 5B)
- Tyk2 (tyrosine kinase 2)
